Organism: Xenopus laevis
Source: Gene Ontology annotations
Aspect: cellular component
Evidence codes: IEA electronic annotation; ISS sequence or structural similarity

Genes annotated directly (5):
- actn1.S (actinin alpha 1 S homeolog): located in, ISS
- trim72.L (tripartite motif containing 72, E3 ubiquitin protein ligase L homeolog): located in, ISS; IEA
- smpd4.L (sphingomyelin phosphodiesterase 4 L homeolog): located in, ISS; IEA
- actn1.L (actinin alpha 1 L homeolog): located in, ISS
- vcl.S (vinculin S homeolog): located in, ISS; IEA

Genes annotated directly: located in, IEA (47):
aqp4.L, atp1a1.L, atp1a1.S, atp1a2.L, atp1a2.S, atp1a3.L, atp1a3.S, cacna1c.S, cacnb1.L, cacnb1.S, cacnb2.L, cacnb2.S, cacng1.L, cacng1.S, cav3.L, cdh2.L, cdh2.S, cib2.L, cib2.S, dag1.L, dag1.S, des.L, des.S, dmd.1.L, fgf13.L,
fxyd1.L, fxyd1.S, kcnb1.S, nos1.L, rtn2.L, sgcb.L, sgcb.S, sgcd.L, sgce.S, sgcg.L, sgcg.S, sgcz.L, sgcz.S, slc2a7.L, slmap.L, slmap.S, stac.L, stac2.L, stac2.S, stac3.L, stac3.S, XB5993457.S

Further genes annotated to more specific terms (7):
- ank3.L (ankyrin 3, node of Ranvier (ankyrin G) L homeolog)
- bin1.L (bridging integrator 1 L homeolog)
- bin1.S (bridging integrator 1 S homeolog)
- kcnj2.L (potassium inwardly rectifying channel subfamily J member 2 L homeolog)
- kcnj2.S (potassium inwardly rectifying channel subfamily J member 2 S homeolog)
- scn5a.L (sodium channel, voltage gated, type V alpha subunit L homeolog)
- scn5a.S (sodium channel, voltage gated, type V alpha subunit S homeolog)

GO term: sarcolemma
The outer membrane of a muscle cell, consisting of the plasma membrane, a covering basement membrane (about 100 nm thick and sometimes common to more than one fiber), and the associated loose network of collagen fibers.
Identifier: GO:0042383
Parent terms: is a plasma membrane
Child terms with annotated genes: T-tubule (13)
